Disease: lens subluxation
Species: Drosophila melanogaster
Database: Alliance of Genome Resources disease annotations
Description: Incomplete rupture of the zonule with the displaced lens remaining behind the pupil. In dislocation, or complete rupture, the lens is displaced forward into the anterior chamber or backward into the vitreous body. When congenital, this condition is known as ECTOPIA LENTIS.
Identifier: DOID:11364
Synonyms: lens dislocation; Lens Dislocation and Subluxation; Lens Dislocations; lens subluxations; subluxation of lens
Parent terms: is a lens disease
Child terms with annotated genes: Ectopia Lentis (2)
Evidence codes: IEA electronic annotation

Associated genes (1):
- Asph (Aspartyl beta-hydroxylase): implicated via orthology, IEA based on ASPH (Hsa)

Further genes annotated to more specific terms (2):
loh, trol
